Panel: Cerebral Palsy
Organism: Homo sapiens
Source: PanelApp Australia gene panels (green: diagnostic grade; amber: borderline; red: low evidence) (part 1 of 2)
Parent terms: is a Neurology and neurodevelopmental disorders

Genes on the panel (365):
- ABCD1: red, (x-linked; Adrenoleukodystrophy, MIM#300100)
- ABHD16A: red, (biallelic; Spastic paraplegia 86, autosomal recessive, MIM#619735)
- ACAD9: red, (biallelic; Mitochondrial complex I deficiency, nuclear type 20, MIM#611126)
- ACADM: green, (biallelic; Acyl-CoA dehydrogenase, medium chain, deficiency of, MIM# 201450) PMID:11263545 PMID:35076175
- ACTB: green, (monoallelic; Baraitser-Winter syndrome 1 MIM#243310) PMID:33528536
- ADAR: green, (both monoallelic and biallelic; Aicardi-Goutieres syndrome 6, MIM#	615010) PMID:33528536 PMID:34702576
- ADAT3 (adenosine deaminase tRNA specific 3): green, (biallelic; Neurodevelopmental disorder with brain abnormalities, poor growth, and dysmorphic facies, MIM#	615286) PMID:35076175 PMID:34321325
- ADCY5: green, (monoallelic; Dyskinesia with orofacial involvement MIM#606703) PMID:33528536 PMID:33098801
- ADD3: green, (biallelic; Cerebral palsy, spastic quadriplegic, 3	617008) PMID:23836506 PMID:29768408
- ADNP: green, (monoallelic; Helsmoortel-van der Aa syndrome	MIM#615873) PMID:33528536
- AFG2A: green, (biallelic; Neurodevelopmental disorder with hearing loss, seizures, and brain abnormalities MIM#616577) PMID:33528536
- AFG2B: green, (biallelic; Neurodevelopmental disorder with hearing loss and spasticity, MIM# 619616) PMID:34626583
- AGAP1: amber, (monoallelic; Cerebral palsy, MONDO:0006497, AGAP1-related) PMID:31700678 PMID:25666757
- AHDC1: green, (monoallelic; Xia-Gibbs syndrome, MIM#615829) PMID:33528536
- AKT3: red, (monoallelic; Megalencephaly-polymicrogyria-polydactyly-hydrocephalus syndrome 2, MIM# 615937) PMID:34354878 PMID:30542205
- ALDH3A2: green, (biallelic; Sjogren-Larsson syndrome, MIM#	270200) PMID:9027499 PMID:9829906
- ALDH7A1: red, (biallelic; Epilepsy, pyridoxine-dependent, MIM#266100)
- ALK: amber, (monoallelic; Spastic-dystonic diplegia)
- ALS2: green, (biallelic; ALS2-related motor neuron disease, MONDO:0100227)
- AMPD2: green, (biallelic; Pontocerebellar hypoplasia, type 9, MIM#	615809) PMID:23911318 PMID:27066553
- AP4B1: green, (biallelic; Spastic paraplegia 47, autosomal recessive, MIM# 614066) PMID:21620353 PMID:22290197
- AP4E1: green, (biallelic; Spastic paraplegia 51, autosomal recessive, MIM# 613744) PMID:20972249 PMID:21620353
- AP4M1: green, (biallelic; Spastic paraplegia 50, autosomal recessive, MIM# 612936) PMID:19559397 PMID:24065543
- AP4S1: green, (biallelic; Spastic paraplegia 52, autosomal recessive, MIM# 614067) PMID:27444738 PMID:24065543
- ARG1: green, (biallelic; Argininemia MIM#207800) PMID:35505270 PMID:34788679
- ARHGEF9: red, (x-linked; Developmental and epileptic encephalopathy 8, MIM#300607)
- ARID1B: red, (monoallelic; Coffin-Siris syndrome 1, MIM#135900)
- ARID2: green, (monoallelic; Coffin-Siris syndrome, MIM#617808) PMID:33528536
- ARMC9: red, (biallelic; Joubert syndrome 30, MIM#617622)
- ARSA: amber, (biallelic; Metachromatic leukodystrophy, MIM#250100)
- ARX: green, (x-linked; Developmental and epileptic encephalopathy 1, MIM#	308350; Lissencephaly, X-linked 2, MIM#	300215)
- ASL (argininosuccinate lyase): red, (biallelic; Argininosuccinic aciduria, MIM#207900)
- ASPA: red, (biallelic; Canavan disease, MIM#271900)
- ASXL1: green, (monoallelic; Bohring-Opitz syndrome (MIM 605039)) PMID:33528536 PMID:30542205
- ASXL3: green, (monoallelic; Bainbridge-Ropers syndrome, MIM#	615485) PMID:35863334 PMID:33528536
- ATL1: green, (monoallelic; Cerebral palsy; Spastic paraplegia 3A, autosomal dominant (OMIM 182600 )) PMID:33528536
- ATM: green, (biallelic; Ataxia-telangiectasia, MIM#208900) PMID:34364746 PMID:26380989
- ATP1A2: red, (monoallelic; Alternating hemiplegia of childhood 1, MIM#104290)
- ATP1A3: green, (monoallelic; ATP1A3-associated neurological disorder, MONDO:0700002)
- ATP6V1A: red, (monoallelic; Developmental and epileptic encephalopathy 93, MIM#618012)
- ATP7A: green, (x-linked; Menkes disease MIM#3094009) PMID:35322241 PMID:33528536
- ATP7B: red, (biallelic; Wilson disease MIM#277900) PMID:34788679
- ATP8A2: green, (biallelic; Cerebellar ataxia, impaired intellectual development, and dysequilibrium syndrome, MIM#615268) PMID:35321980 PMID:30542205
- ATR: red, (biallelic; Seckel syndrome, MIM#210600)
- ATRX: green, (x-linked; ATR-X-related syndrome MONDO:0016980)
- AUTS2: green, (monoallelic; Intellectual developmental disorder, autosomal dominant 26, MIM# 615834) PMID:23332918 PMID:27075013
- B4GALNT1: amber, (biallelic; Spastic paraplegia 26, autosomal recessive, MIM#609195)
- BCAP31: green, (x-linked; Deafness, dystonia, and cerebral hypomyelination, MIM#	300475) PMID:24011989 PMID:31330203
- BCL11A: green, (monoallelic; Dias-Logan syndrome, MIM#	617101) PMID:35856171 PMID:33528536
- BLTP1: red, (biallelic; Alkuraya-Kucinskas syndrome, MIM#617822)
- BRAF: amber, (monoallelic; Cardiofaciocutaneous syndrome, MIM#115150)
- BRAT1: amber, (biallelic; Neurodevelopmental disorder with cerebellar atrophy and with or without seizures MIM#618056; neonatal lethal rigidity and multifocal seizure syndrome MIM#614498) PMID:29997391
- BSCL2: red, (monoallelic; Spastic paraplegia 17, MIM#270685)
- CACNA1A: green, (monoallelic; Developemental and epileptic encephalopathy 42, MIM#	617106; Episodic ataxia, type 2, MIM#	108500) PMID:29761117 PMID:33528536
- CACNA1B (calcium voltage-gated channel subunit alpha1 B): red, (biallelic; Neurodevelopmental disorder with seizures and nonepileptic hyperkinetic movements, MIM#618497)
- CACNA1D: amber, (monoallelic; Primary aldosteronism, seizures and neurologic abnormalities; PASNA, MIM#615474) PMID:23913001
- CACNA1G: green, (monoallelic; Spinocerebellar ataxia 42, early-onset, severe, with neurodevelopmental deficits, MIM#618087)
- CAMK2B: red, (monoallelic; Intellectual developmental disorder, autosomal dominant 54, MIM#617799)
- CAMK2G: red, (monoallelic; Intellectual developmental disorder, autosomal dominant 59, MIM#618522)
- CAMTA1: green, (monoallelic; Cerebellar ataxia, nonprogressive, with mental retardation, MIM#	614756) PMID:22693284 PMID:24738973
- CASK: green, (x-linked; Intellectual developmental disorder and microcephaly with pontine and cerebellar hypoplasia MIM#300749) PMID:33528536
- CCDC22: red, (x-linked; Ritscher-Schinzel syndrome 2, MIM#300963)
- CDKL5: amber, (x-linked; Developmental and epileptic encephalopathy 2, MIM#	300672) PMID:33528536 PMID:34788679
- CEP290: red, (biallelic; Joubert syndrome 5, MIM#610188)
- CHCHD10: red, (monoallelic; Myopathy, isolated mitochondrial, MIM#616209)
- CHD3: red, (monoallelic; Snijders Blok-Campeau syndrome, MIM#618205)
- CHD4: red, (monoallelic; Sifrim-Hitz-Weiss syndrome, MIM#617159)
- CHD7: amber, (monoallelic; CHARGE syndrome, MIM#608892)
- CHD8: green, (monoallelic; Intellectual developmental disorder with autism and macrocephaly #615032) PMID:33528536
- CLCN4: red, (x-linked; Raynaud-Claes syndrome MIM#300114) PMID:34788679
- CLCN7: red, (both monoallelic and biallelic; Hypopigmentation, organomegaly, and delayed myelination and development, MIM#175780; Osteopetrosis, autosomal recessive 4)
- CLN6: red, (biallelic; Neuronal Ceroid Lipofuscinosis 6, MIM#601780)
- CLTC: green, (monoallelic; Intellectual developmental disorder MIM#617854) PMID:33528536 PMID:31776469
- COL4A1: green, (monoallelic; {Hemorrhage, intracerebral, susceptibility to}, MIM#	614519; Brain small vessel disease MIM#614483) PMID:31700678 PMID:17379824
- COL4A2: green, (both monoallelic and biallelic; Cerebral Palsy; Brain small vessel disease 2 MIM# 614483) PMID:33528536 PMID:33912663
- COL6A3: red, (biallelic; Dystonia 27, MIM#616411)
- COQ4: red, (biallelic; Coenzyme Q10 deficiency, primary, MIM#616276; Spastic ataxia 10, autosomal recessive, MIM#620666)
- CREBBP: green, (monoallelic; Menke-Hennekam syndrome MIM#618332, Rubinstein-Taybi syndrome MIM#180849) PMID:33528536 PMID:34788679
- CSMD1: green, (biallelic; complex neurodevelopmental disorder MONDO:0100038)
- CTBP1: amber, (monoallelic; Hypotonia, ataxia, developmental delay, and tooth enamel defect syndrome MIM#617915) PMID:33528536
- CTCF (CCCTC-binding factor): red, (monoallelic; Intellectual developmental disorder, autosomal dominant 21, MIM#615502)
- CTNNA2: green, (biallelic; Cortical dysplasia, complex, with other brain malformations MIM#618174) PMID:30013181
- CTNNB1: green, (monoallelic; Neurodevelopmental disorder with spastic diplegia and visual defects	, MIM#615075)
- CUL3: red, (monoallelic; Neurodevelopmental disorder with or without autism or seizures, MIM#619239, Pseudohypoaldosteronism, type IIE, MIM#614496)
- CYFIP2: red, (monoallelic; Developmental and epileptic encephalopathy 65, MIM#618008)
- CYP2U1: green, (biallelic; Cerebral Palsy; Spastic paraplegia 56, autosomal recessive MIM# 615030) PMID:33528536 PMID:29761117
- DCC: red, (monoallelic; Mirror movements 1 and/or agenesis of the corpus callosum, MIM#157600)
- DDC: green, (biallelic; Aromatic L-amino acid decarboxylase deficiency MIM# 608643) PMID:33528536 PMID:30799092
- DDHD2: green, (biallelic; Cerebral Palsy; Spastic paraplegia 54, autosomal recessive MIM# 615033) PMID:30705080 PMID:34077496
- DDX3X: green, (x-linked; Cerebral Palsy; Intellectual developmental disorder, X-linked, syndrome, Snijders Blok type MIM# 300958) PMID:33528536
- DDX59: red, (biallelic; Orofaciodigital syndrome V, MIM#174300)
- DHCR7: red, (biallelic; Smith-Lemli-Opitz syndrome, MIM#270400)
- DHPS: amber, (biallelic; Neurodevelopmental disorder with seizures and speech and walking impairment (NEDSSWI), MIM#618480) PMID:38843839
- DHX32 (DEAH-box helicase 32 (putative)): amber, (monoallelic; Neurodevelopmental disorder, MONDO:0700092, DHX32-related)
- DIAPH1 (diaphanous related formin 1): red, (both monoallelic and biallelic; Seizures, cortical blindness, and microcephaly syndrome, MIM#616632) PMID:34125151
- DLG4: red, (monoallelic; Intellectual developmental disorder, autosomal dominant 62, MIM#618793)
- DNM2: red, (monoallelic; Cerebral palsy MONDO:0006497)
- DNMT3A: red, (monoallelic; Heyn-Sproul-Jackson syndrome, MIM#618724; Tatton-Brown-Rahman syndrome, MIM#615879)
- DOCK6: green, (biallelic; Adams-Oliver syndrome 2 MIM#614219) PMID:25824905 PMID:34114234
- DUOX2: red, (biallelic; Thyroid dyshormonogenesis 6, MIM#607200)
- DYNC1H1: green, (monoallelic; Cortical dysplasia, complex MIM#614563) PMID:33528536 PMID:25817843
- DYRK1A: green, (monoallelic; Intellectual developmental disorder MIM#614104) PMID:33528536
- EARS2 (glutamyl-tRNA synthetase 2, mitochondrial): green, (biallelic; Cerebral Palsy; Combined oxidative phosphorylation deficiency 12 MIM# 614924) PMID:33528536 PMID:34364746
- EBF3: red, (monoallelic; Hypotonia, ataxia and delayed development syndrome MIM#617330)
- EBP: red, (x-linked; MEND syndrome, MIM#300960)
- ECHS1: green, (biallelic; Cerebral Palsy; Mitochondrial short-chain enoyl-CoA hydratase 1 deficiency MIM# 616277) PMID:33528536 PMID:34364746
- EEF1A2: amber, (monoallelic; Developmental and epileptic encephalopathy MIM#616409) PMID:33528536 PMID:30109124
- EHMT1: red, (monoallelic; Kleefstra syndrome, MIM#610253)
- ELOVL1: green, (both monoallelic and biallelic (but biallelic mutations cause a more severe disease form); Ichthyotic keratoderma, spasticity, hypomyelination, and dysmorphic facies, MIM# 618527) PMID:35379526 PMID:30487246
- ELP2: green, (biallelic; Intellectual developmental disorder MIM#617270) PMID:25131622 PMID:33976153
- EPG5: red, (biallelic; Vici syndrome, MIM#242840)
- ERCC8: green, (biallelic; Cockayne syndrome MIM#216400) PMID:33528536 PMID:30279719
- ERLIN2 (ER lipid raft associated 2): red, (both monoallelic and biallelic; Spastic paraplegia 18A, autosomal dominant, MIM#620512; Spastic paraplegia 18B, autosomal recessive, MIM#611225)
- ESAM (endothelial cell adhesion molecule): green, (biallelic; Neurodevelopmental disorder with intracranial hemorrhage, seizures, and spasticity MIM#620371) PMID:36996813
- EXOSC3: green, (biallelic; Pontocerebellar hypoplasia MIM#614678) PMID:33528536
- EZH2: red, (monoallelic; Weaver syndrome, MIM#277590)
- FAM20C: red, (biallelic; Raine syndrome, MIM#259775)
- FAR1: green, (monoallelic; Cataracts, spastic paraparesis, and speech delay MIM#619338) PMID:33239752
- FARS2: green, (biallelic; Combined oxidative phosphorylation deficiency MIM#614946; 3 Spastic paraplegia MIM#617046) PMID:33528536 PMID:32989326
- FBXO31: green, (monoallelic; Cerebral palsy, MONDO:0006497, FBXO31-related) PMID:32989326 PMID:33675180
- FGD1: red, (x-linked; Aarskog-Scott syndrome; Intellectual developmental disorder, X-linked syndromic 16, MIM#305400)
- FGFR1: red, (monoallelic; Hartsfield syndrome, MIM#615465)
- FH: green, (biallelic; Fumarase deficiency MIM#606812) PMID:33528536 PMID:27541980
- FLNA: red, (x-linked; Heterotopia, periventricular, 1, MIM#300049) PMID:29706646 PMID:34077496
- FOXG1: green, (monoallelic; Cerebral Palsy; Rett syndrome, congenital variant MIM# 613454) PMID:34077496 PMID:33528536
- FRRS1L: amber, (biallelic; Developmental and epileptic encephalopathy MIM#616981) PMID:33528536 PMID:27236917
- FSD1L: green, (biallelic; Neurodevelopmental disorder with seizures, spastic tetraparesis, and vision impairment, MIM# 621643) PMID:41720098
- FUS: red, (monoallelic; Essential tremor, MIM#614782)
- GABBR2: red, (monoallelic; Developmental and epileptic encephalopathy 59, MIM#617904; Neurodevelopmental disorder with poor language and loss of hand skills, MIM#617903)
- GABRB1: red, (monoallelic; Developmental and epileptic encephalopathy MIM#617153) PMID:34540776
- GABRB2: amber, (monoallelic; Developmental and epileptic encephalopathy MIM#617829) PMID:33528536
- GAD1: red, (biallelic; Cerebral palsy, spastic quadriplegic, 1, MIM#603513) PMID:15571623
- GALC: amber, (biallelic; Krabbe disease, MIM#245200)
- GAMT: red, (biallelic; Cerebral creatine deficiency syndrome 2, MIM#612736)
- GATAD2B: red, (monoallelic; GAND syndrome, MIM#615076)
- GBA1: red, (biallelic; Gaucher disease, MIM#231000)
- GCDH: green, (biallelic; Glutaric aciduria, type I MIM#231670) PMID:30542205 PMID:26593172
- GCH1: green, (both monoallelic and biallelic (but biallelic mutations cause a more severe disease form); Dystonia, DOPA-responsive, MIM#128230; Hyperphenylalaninemia, BH4-deficient, B, MIM#233910) PMID:1899474
- GFAP: red, (monoallelic; Alexander disease, MIM#203450)
- GNAO1: green, (monoallelic; Cerebral Palsy; Neurodevelopmental disorder with involuntary movements MIM# 617493) PMID:33528536 PMID:34364746
- GNB1: green, (monoallelic; Cerebral Palsy; Mental retardation, autosomal dominant 42 MIM# 616973) PMID:33528536 PMID:32989326
- GRIN1: green, (both monoallelic and biallelic; Neurodevelopmental disorder with or without hyperkinetic movements and seizures, autosomal dominant	MIM#614254	AD) PMID:33528536 PMID:34788679
- GRIN2A: red, (monoallelic; Epilepsy, focal, with speech disorder and with or without impaired intellectual development, MIM#245570)
- GRIN2B: green, (monoallelic; GRIN2B-related complex neurodevelopmental disorder MONDO:0700350; Developmental and epileptic encephalopathy 27 MIM#616139) PMID:34531397 PMID:33528536
- GSX2: green, (biallelic; Diencephalic-mesencephalic junction dysplasia syndrome 2	618646; Intellectual disability) PMID:31412107 PMID:39119454
- HCFC1: amber, (x-linked; Methylmalonic aciduria and homocysteinemia, cblX type, MIM#309541)
- HECW2: green, (monoallelic; Cerebral Palsy; Neurodevelopmental disorder with hypotonia, seizures, and absent language MIM# 617268) PMID:33528536 PMID:33098801
- HIVEP2: red, (monoallelic; Intellectual developmental disorder, autosomal dominant 43, MIM#616977)
- HPCA: red, (biallelic; Dystonia 2, torsion, autosomal recessive, MIM#224500) PMID:30145809 PMID:25799108
- HPDL: green, (biallelic; Neurodevelopmental disorder with progressive spasticity and brain white matter abnormalities, MIM#	619026; Spastic paraplegia 83, autosomal recessive, MIM#	6190) PMID:33634263 PMID:35985664
- HPRT1: green, (x-linked; Hyperuricemia, HRPT-related MIM#300323; Lesch-Nyhan syndrome MIM#300322)
- HSPD1 (heat shock protein family D (Hsp60) member 1): red, (biallelic; Leukodystrophy, hypomyelinating, 4, MIM#612233)
- HUWE1: amber, (x-linked; Intellectual developmental disorder, X-linked syndromic, Turner type MIM#309590) PMID:31700678 PMID:38693247
- HYCC1: red, (biallelic; Leukodystrophy, hypomyelinating MIM#610532) PMID:34788679
- IFIH1: green, (biallelic; Aicardi-Goutieres syndrome 7 MIM#615846) PMID:34788679 PMID:33177673
- IQSEC2: amber, (x-linked; Intellectual developmental disorder MIM#309530) PMID:33368194 PMID:20473311
- IREB2 (iron responsive element binding protein 2): red, (monoallelic; Neurodegeneration, early-onset, with choreoathetoid movements and microcytic anemia, MIM#618451)
- IRF2BPL: green, (monoallelic; Neurodevelopmental disorder with regression, abnormal movements, loss of speech, and seizures MIM#618088) PMID:30057031 PMID:30166628
- ITPR1: green, (monoallelic; Spinocerebellar ataxia 29, congenital nonprogressive MIM#117360) PMID:28826917 PMID:25981959
- KANK1: red, (monoallelic; Cerebral palsy, spastic quadriplegic, 2, MIM#612900) PMID:29729439 PMID:30684669
- KAT6A: green, (monoallelic; Arboleda-Tham syndrome MIM#616268) PMID:33528536
- KAT6B: red, (monoallelic; SBBYSS syndrome, MIM#603736; Genitopatellar syndrome, MIM#606170)
- KCNB1 (potassium voltage-gated channel subfamily B member 1): green, (monoallelic; Developmental and epileptic encephalopathy MIM#616056) PMID:33528536 PMID:34788679
- KCNC3: green, (monoallelic; Spinocerebellar ataxia 13, MIM# 605259) PMID:16501573 PMID:25497598
- KCNH1: red, (monoallelic; Temple-Baraitser syndrome, MIM#611816; Zimmermann-Laband syndrome 1, MIM#135500)
- KCNK9: red, (monoallelic; Birk-Barel syndrome (KCNK9 imprinting syndrome), MIM#612292)
- KCNQ2: green, (monoallelic; Developmental and epileptic encephalopathy 7 - #613720) PMID:33557955 PMID:32585800
- KCNQ3: red, (monoallelic; Seizures, benign neonatal, 2, MIM#121201)
- KCNQ5: red, (monoallelic; Intellectual developmental disorder, autosomal dominant 46, MIM#617601)
- KCNT1: green, (monoallelic; Developmental and epileptic encephalopathy MIM#614959) PMID:33528536 PMID:34788679
- KDM3B: red, (monoallelic; Diets-Jongmans syndrome, MIM#618846)
- KDM5C: green, (x-linked; Intellectual developmental disorder, X-linked syndromic, Claes-Jensen type MIM# 300534; MONDO:0010355) PMID:15586325 PMID:32279304
- KDM7A: red, (unknown; Cerebral palsy MONDO:0006497, KDM7A-related) PMID:25666757
- KIDINS220: green, (monoallelic; Spastic paraplegia, intellectual disability, nystagmus, and obesity - #617296; Ventriculomegaly and arthrogryposis - #619501) PMID:30542205
- KIF14: red, (biallelic; Microcephaly 20, primary, MIM#617914)
- KIF1A (kinesin family member 1A): green, (monoallelic; Spastic paraplegia 30, autosomal dominant, MIM#	610357) PMID:31700678
- KIF5C: red, (monoallelic; Cortical dysplasia, complex, with other brain malformations 2 MIM#615282)
- KMT2A: green, (monoallelic; Wiedemann-Steiner syndrome - #605130) PMID:33528536
- KMT2B: green, (monoallelic; Dystonia 28, childhood-onset MIM#617284; Intellectual developmental disorder, autosomal dominant MIM#619934) PMID:29697234 PMID:33528536
- KMT2D (lysine methyltransferase 2D): red, (monoallelic; Kabuki syndrome 1, MIM#147920)
- L1CAM: green, (x-linked; CRASH syndrome, MIM# 303350)
- LAMA1 (laminin subunit alpha 1): red, (biallelic; Poretti-Boltshauser syndrome, MIM#615960)
- LRP2: red, (biallelic; Donnai-Barrow syndrome, MIM#222448)
- LZTR1: red, (biallelic; Noonan syndrome 2, MIM#605275)
- MACF1: red, (monoallelic; Lissencephaly 9 with complex brainstem malformation, MIM#618325)
- MAOB: red, (monoallelic; Cerebral palsy) PMID:31700678
- MAP2K1: green, (monoallelic; Cardiofaciocutaneous syndrome MIM#615279) PMID:33528536
- MAPK8IP3: green, (monoallelic; Neurodevelopmental disorder with or without variable brain abnormalities, MIM#618443)
